Gata1 (GATA binding protein 1) (part 2 of 3)
Mus musculus, TFLink, small- and large-scale evidence

Targets, continued:
Uqcrh, Asxl1, Slc22a23, Syt8, Kbtbd12, Dpy19l1, Exd2, Mrgprx1, Zfp790, Osm, Apeh, Arap2, Inka1, Fig4, Tent5c, Il1rl1, Neurl1a, Erh, Stambp, Bax, Nuf2, Psmb4, Sptlc3, Senp6, Fyb2,
Zbtb18, Pml, Proser1, Pih1d1, Anapc5, Lrrc61, Zwint, Slc30a2, Kcnq1, Tasp1, Rpp21, Haus8, Rec114, Rnf150, Mrpl15, Lrrc74b, Cux2, Zscan29, Kdm5c, Mtnd1, Pcp4l1, Cox19, Tbx15, Eva1c, Mocs1,
Per2, Isoc2a, Inafm1, Fbxo5, Spice1, Pitx3, Morf4l2, Otof, Trappc3, Noc2l, Zfp280b, Sacs, Dctn6, Ndrg1, Rrad, Izumo4, Snx22, Gfpt1, Mboat7, Cd63, Slc19a1, Panx1, Slc25a32, Exosc8, Ccl1,
Mtss2, Rcc1, Acaca, Rnf19b, Fcer1a, Gsk3b, Igsf9, Fip1l1, Mbnl1, Gsdma, D16Ertd472e, Kank3, Vstm5, Mpi, Uqcrq, Glra1, Ppp5c, Slc5a5, Rgs12, Osbp, Med6, Ubqln4, Rab36, Pnkp, Layn,
Zfp771, Dgke, Magi3, Fbxo34, Pbx4, Npr1, Dmrtb1, Xrn1, Med16, Rbsn, Eif4enif1, Rpl19, Zcchc2, Slc10a3, Vps4b, Rbm28, Trappc2, Mtmr12, Lrrc42, Ptx4, Dmrt2, Rad50, Hkdc1, Meig1, Fam174b,
Zfyve16, Spag11, Rhbdd1, Pign, Map2k2, Cd4, Enox1, Eprs1, Slfn8, Cand1, Nup160, Bgn, Atl2, Uqcc4, Scn4b, Eif3d, Neil1, Arhgef40, Ripor2, Sphk1, Rbks, Aggf1, Scmh1, Arhgef25, Nr0b2,
Urod, Micu1, Dclk2, Parp10, Ctla2b, Dnajc3, Golt1b, Praf2, Gdf11, Surf1, Inpp1, Zfp39, Pgp, Oard1, Ubl4a, Tceanc2, Rab1b, Atp8b3, Avl9, Bcat2, Vwa3a, Cry1, Tbxas1, Tm6sf2, Sqstm1,
Timm10b, Polr2b, Faim2, Tprkb, Plekhh3, Zfp27, Kctd3, Mmab, Nckap1, Ppfia4, Tmem177, Tor3a, Odf2l, Atp6v1c1, Xrra1, Tnpo2, Myo18a, Gsta2, Txndc12, Ifitm3, Lrp12, AA986860, Bod1l, 2410002F23Rik, Snrnp70,
Ces1f, Alkbh4, Pfkp, Mipep, Vps26a, Ptov1, Slc25a23, Fam20b, Zfp526, Rbm4b, Cox6b2, Dap, Mxi1, Plppr3, Nrn1l, Akip1, Tnip1, Zfp24, Vipas39, Adamtsl5, Slc75a1, Tmem120b, Smim17, Cacna2d4, Nppb,
Apba3, Zfp426, Mgrn1, Ldlr, Rgs18, Pdia3, Prkar2b, Myo1g, Ubald2, Tmx1, Nipsnap1, Dus1l, Rgcc, Phf20, Efna3, Lcp2, Myh3, Actn4, Gal3st2, Gpbar1, Fam90a1b, Gabarap, Akap8l, Acyp1, B4galt6,
Lrp1, Rcbtb2, Zbtb11, Eya1, Dync1li2, Gm20479, Ndufv2, Tex19.2, Uap1, Erbb2, Ldha, Ascc1, Usp25, Ccdc116, Pde6d, Cpeb4, Tmcc1, Pzp2, Atg4d, Ankdd1b, Tmed9, Plcd3, Lat2, Lrrc47, Faf2,
Pik3r2, Wnt10a, Nme7, Dnah11, Cd48, Trim14, Bap1, Fam171b, Gpr108, Rc3h2, Top2a, Cops8, Zfp599, Uqcrc1, Bfar, Lrriq3, Cdadc1, Cideb, C8b, Fam91a1, Crybg1, Psmb2, Pex13, Ssu2, Serbp1,
Miip, Gm20449, Ydjc, Setd1b, Lpgat1, Myh10, Bysl, Slc2a3, Gm9922, Kcnh2, Htra3, Dusp11, Serp2, Slc25a12, Raly, Aqp1, Casp3, Chd1, Trip12, Pate4, Rad1, Gm826, Tmem144, Sntg2, Mgarp,
Tle3, Dus3l, Mrps2, Slc51b, Vps35l, Celf4, Zfp933, Spa17, Zfp629, Slc2a6, Relch, Hsp90aa1, Gm10384, Gypc, Cst13, Myo5b, Tsen15, Or2w1b, H2ac15, Sdf2l1, Psmd7, Serpina3g, Gab2, Gm12258, Alg11,
Cspp1, Srpra, Polr3c, Snx6, Adprhl1, Lrrc20, Ceacam3, Rhag, Znhit2, Gm19426, Rai14, Pdk3, Trip4, Serpinb7, Hars1, Srf, Dpy19l4, Rassf2, Dync1i2, Ifngr2, Lsm6, Kazn, Ints1, Shroom3, Zbtb5,
B4galt5, Atxn7, Fev, Krt80, Etv4, Ltf, Taf3, Ikbkg, Cd53, Pgam2, Eef1akmt3, Rfwd3, Ticam1, Strap, Lcorl, Psmc5, Ywhab, Plod1, Glod5, 3830408C21Rik, Ankrd48, Gnb4, Zfyve27, Dazap1, Stard3nl,
Snrnp35, Casp8, Rexo1, Ccdc85c, Pik3cb, Ubxn6, Slc25a22, Arl6ip1, Pja1, Pum2, Echdc1, Ubac2, Rtn1, Slc5a11, Mycbp, Sema6a, Stk4, Tpm1, Rassf1, Chst11, Pdcd1, Il4ra, Zbtb8os, Cnpy3, Casp14,
Metap2, Tspan10, Slc28a2, Mettl27, Msh5, Hmgcs1, Coro1c, Acaa1a, Trim35, Gfap, Dram1, Met, Myo9a, Kcnd1, Ubxn2b, Cdr2, Clspn, Vmp1, Prps1l3, Slc17a5, Rab37, Nrtn, Tmem63b, Sidt2, Arsg,
Guca1a, Hdac11, Nudt1, Stau2, Pcsk9, Usp17lc, Kri1, Abhd15, Cyp27a1, Psma6, Nup85, Gfra2, Tmem233, Dlgap5, Zfp446, Iqgap1, Ctse, Mmd, Arhgef33, Synj2bp, Zfp276, Cfap221, Zbtb46, Or4c35, Ccr1l1,
Edrf1, Ppfia1, Ces3b, Mrpl11, Sec61a2, Gramd2a, Bet1, Triobp, Etv5, Ccnd3, Scml4, Sqle, Phospho2, Gm11168, Il6, Ccdc9, Tm9sf4, C1galt1, Popdc2, Anapc16, Tomm34, Rbm15b, Kbtbd4, Dcaf17, Cuedc2,
Tafa3, Arid3a, Tecpr1, Stk11, Exd1, Tomm22, Acot12, Gm29394, Eef2k, Macrod1, Zc3h7a, Emc9, Muc15, Smg8, Lsm5, Lrrc66, Sh3bp5, Pgc, Optc, Rps27, Col14a1, Cyfip2, Pole3, Ndufc1, Trbv12-2,
Rad51, Wdr82, Ssrp1, Grb2, Col2a1, Chmp4b, Zmiz1, Taf5l, Ube2d1, Scfd1, Psmd1, Srsf7, Ap2b1, Ubn1, Mtco1, Cnih3, Trim25, Mad2l1bp, Slc25a30, Mageb3, Mus81, Atf2, Or6f2, Xylb, Osbpl2,
Ptpre, Gdap2, Pax7, Rgs9bp, Nfam1, Tatdn2, Gin1, Cmpk1, Armcx2, Aldh5a1, Gm20517, Trim41, Exoc1, Abcg5, Lims1, Fbxw9, Slc7a15, Rcc1l, Poldip3, Sik3, Diaph1, Il1r1, Pcdh1, Tnrc18, Mrpl50,
Smg1, Oxr1, Zbtb43, Hoxc5, Kntc1, Rbm45, Gm26938, Sass6, Il4, Pcyt1b, Cotl1, Ppcs, Spatc1, Il6ra, Ankrd6, Gadd45a, Ptk6, Hprt1, Wdr18, Nyx, Septin2, Fbh1, Prdm15, Kmt2d, Slc1a4,
Stx4a, Mrpl41, Lgr6, Reln, Tubb4b, Prkar1a, Htr4, Sirpd, Kansl3, Mtnr1b, Dcbld2, Fhip2b, Tprg1l, Ccnd2, Arid1a, Kif2a, Trim13, Stfa3, Mob1a, Epn1, Slc25a38, Cul5, Dlgap1, Katnb1, Ndufa10,
Ist1, Tecr, Frrs1, Mrpl46, Aox1, Phlpp1, Hoxc4, Tcf20, Msantd4, Rab40c, Adnp, Gpatch1, Smndc1, Tmtc3, Cryzl1, Wdr47, Etf1, Chst5, Nudt13, Urm1, Ssc4d, Cdc14a, Tfr2, Gcnt4, Smim13,
1810062G17Rik, Ints8, Rsu1, Scrn2, Mpig6b, Ctla2a, Eif4e2, Zfp324, Vrk1, Tsacc, Spata13, Nbr1, Phf21b, Gm6020, Rps27l, Cyp46a1, Lilrb4b, Xrcc2, Rxrg, Brme1, Alg9, Actr3b, Rpp14, Smc4, Yes1,
Clhc1, Gem, Ttll1, Acacb, Amhr2, Abcc3, Ccl11, Ccdc102a, Emc8, Zfp788, Hps4, Gstt2, Mon1a, Vmn2r88, Ehmt1, Taf4, Arhgap23, Gm20441, Rrbp1, Ugt1a1, Nsdhl, Gm12830, Foxd2, Rnf43, Iba57,
Uxs1, Atp13a2, Zfp266, Gda, Krtcap2, Ppil2, Alg12, Hhex, Nudcd3, Taf4b, Orc5, Ighv5-9, Rgs14, Raet1e, Plek, Trib2, Plb1, Zfp867, Mki67, Nfatc2, Ppie, Aff4, Naxe, Crebl2, Dner,
Nmur2, Pgm5, Tmem154, Gm9776, Adat1, Med28, Rack1, Kremen1, Sugp1, Myl3, Sdsl, H2bc4, Flywch1, Itfg1, Scd2, Trmt1, Rpl36, Kdm6b, Timm29, Chtop, Polr2a, Acad8, Frmd6, Mob3a, Mthfd2l,
Trim7, Galnt10, Klhl20, Gramd2b, Ube4a, Ndrg4, Arf6, Glcci1, Plxna1, Ccdc47, Flt4, Pla2g4a, Psd, Trmt44, Nsmf, Arhgap35, Raet1d, Btbd9, Tbc1d23, Stx16, Glud1, Eif4a1, Nubpl, Samd9l, Thg1l,
Or10ak7, Ccdc157, Slc9b2, Clec12a, Itm2b, Pcgf3, Cryba2, Lrriq1, Mvb12b, Gatad2b, Syngr1, Cplane1, Nkap, Slc1a1, Snx25, Rrp1b, Pikfyve, Fer1l5, Pcca, Pck2, Crtc1, Smim11, Psmd9, Ctxn1, Slc9a4,
Golga7, Cd59b, Scai, 1700056E22Rik, Lbhd2, Prmt5, Gpx1, Nfe2l3, Vpreb3, Vit, Fhip1b, Slc39a1, Wdr83, Lpl, Il31ra, Sacm1l, Dr1, Prc1, Vars1, Lrrc8a, Rhobtb2, Gprin3, Cpq, Agtr1a, Krt19,
Pcmtd1, Dram2, Nckipsd, Paqr3, Ndst3, Tspo2, Xbp1, Srfbp1, Psap, Ltn1, Dmac2, Syngr3, Cypt12, Taok3, Nudt9, Usp18, Snx16, Kbtbd7, Etfdh, Slc72a1, Scfd2, Arl2, S100pbp, Cpped1, Pigz,
Il18, Poln, Mbd2, Gna13, Arl6, Atp6v0a2, Nucb2, Cdip1, Soat2, Dnajc8, Ncmap, Cyb561d1, Cnn2, Cd3e, Gne, Dbx2, Tmem209, Etnk2, Fyb1, Nipa1, Tm4sf5, Zfp60, Dnmt1, Ctsk, Apol8,
Padi3, Vat1, Ccnt1, Zfp219, Hdhd2, Slc26a11, Slc35c1, Prr15l, Asnsd1, Smyd3, Dpp8, Bbs9, Mavs, Tcp1, Alox5, Tiam1, Snf8, Syt2, Rplp1, Cd226, Plcb4, Ndufa3, Slc17a4, St6galnac3, Zfp13,
Puf60, Sele, B4galnt1, Gmip, Cdc42ep4, Tut4, Dis3, Eif5a, Lyrm9, Rabggtb, Nlrx1, Tmem150a, Entpd1, Nufip1, Ccl17, Tefm, Hexim2, Zfp444, Cnot3, Osr2, Abat, Gm8094, Mbtps1, Oxct1, Glmp,
Apc2, Spaca9, Ager, Cdk19, Acrbp, Samm50, Atp6v1c2, Tmc6, Socs6, Gsdma3, Tspan5, Kctd13, Ubash3a, Cryl1, Fam216a, Ndc80, Snx1, Paqr9, Usp9x, Mon2, Megf9, Furin, Rgs11, Insig1, Zcchc3,
Fbxo33, Fbrsl1, Mycn, Cel, Cdc5l, Pter, Irgm2, Exosc1, Evi5l, Vps72, Adamts20, Ppa1, Adgrv1, Scrib, Mapkap1, Rasa2, Dhx30, Sbds, Gba1, Edn1, Tbc1d31, Tapt1, Blcap, Nvl, Pyroxd2,
Ptges2, Dcakd, Traj15, Cdk20, Psme2, Exosc5, Topbp1, Fam187a, Alg13, Rad18, Tek, Tlnrd1, Cd200r1, Pla2g2f, Loxl1, Mybpc1, Ajuba, Psmf1, Arrb1, Apoc4, Rgs1, Ldaf1, Suz12, Fermt3, Spcs2,
Det1, Ptpn4, Cfap74, Cbfa2t3, Fgd5, Aldh6a1, Cela3b, Dhrs11, Uspl1, Slc35b2, Skic3, Ulk4, Ift172, Pfdn1, Pbx1, Hps3, Tmc4, Aqp12, Tgfbrap1, Cox17, Plat, Xrcc4, Togaram1, Ryr1, Pigo,
Disp3, Zbed3, Gucy1b2, Ugt1a6b, Spring1, Dph6, Ptprh, Tmem129, Tmem147, Slc61a1, Zcchc8, Usp38, Pigh, Bin2, Dpy19l2, Afg3l1, Hdac7, Ifitm2, Rabl6, Mettl23, Usp10, Zmynd8, Ung, Wdr25, Ccr2,
Dnlz, Strn, Vps18, Ikbkb, Camk2d, Dcp2, Dzip1, Nrl, Mcrs1, Rnf220, Wdr81, Plekhb2, Wiz, Or8g4, Sirt2, Nup205, Sez6, Mogat2, Cd302, Cep76, Cbx5, Rnf125, Tgif1, Phtf1, Znrf3,
Zfp341, Sbf2, Jup, Tma7, Dnaja1, Gcsh, Cryzl2, Pfn1, Vgf, BC048679, Pnpt1, Noc3l, Fcrl1, Zfp786, Ift57, B9d2, Vim, Mybl2, Nsmce1, Rrp9, Uqcr10, Ddx3x, Zfp563, Fhl1, Dhx35,
Rnf186, Stil, Plgrkt, Polr2f, Alyref, Stmn1, N4bp2l1, Atp6v1b2, Slc4a3, Gmppb, Slc45a3, Cdc73, Klhdc10, Tmco1, Cabin1, Dstyk, Lipc, Spart, Ptpn12, Tspan14, Mttp, Erg28, Ak8, Pdlim4, Dnai4,
Parp2, Klc2, Usp21, Tmem138, Usp28, Smad6, Sh3bp5l, Il33, Ism2, Ppp4r3a, Elf3, Fhit, Strip1, Glmn, Tas1r1, Clca2, Rfx3, Nkapd1, Gm42906, Il17b, Scd1, Myl7, Slc25a14, Airim, Rccd1,
Saal1, Pik3ca, Grwd1, Cdhr1, Mob1b, Lrch1, Grk5, Actr1b, Nfic, Zfp414, Glyr1, Pym1, Bicral, Col5a3, Thap4, Neil3, Cic, Tle4, Agl, N4bp3, Psd4, Tvp23b, Ube2f, Pdcd1lg2, Nme1,
Wac, Tmtc2, Nsd1, Mad2l1, Dhx38, Tfe3, Snrnp40, Arhgap12, Ighd, Prkar1b, Epb41, Arap3, Ggnbp1, Ccr8, Rnf4, Jakmip1, Qdpr, B230217C12Rik, Zfp36l2, Lef1, Adat3, Nuggc, Prox1, Snx27, Zc3hav1,
Trrap, Coq10b, Gng7, Nt5c, Ints2, Zc3h15, Tph1, Pomgnt1, Gsr, Fbxl20, Smad3, Micu3, Phox2a, Gchfr, Cyp2j13, 1700010I14Rik, Rbpj, Rab1a, Aldh3a1, Golm1, Mrpl44, Eef1b2, Rbl2, L3hypdh, Kctd14,
Prkaa1, Hif1a, Yjefn3, Epor, Gnb1, Slc66a3, Plekhm2, Cdiptos, Sesn3, Kiaa0895, Ros1, Clca4b, Eef1e1, R3hdm4, Adam11, Gm21992, Nr1h3, Fbxl15, Chst1, Gpnmb, Efna5, Ntng2, Miga2, Pde4a, Arl5c,
Inpp4a, Jtb, P2rx7, Irak3, Tnfrsf13c, Zc2hc1c, Klhl15, Uaca, Nampt, Rfx5, Hspa9, Pigl, Toe1, Igsf3, Casp8ap2, Cxcl10, Cebpa, Zdhhc7, Lhpp, Akap7, Nek1, B3galt2, Zdhhc25, Cep63, Ccar2,
Rnf126, Spmip8, Usf3, Galnt7, Caskin2, Eya3, Wdfy3, Nt5c3, Emc3, Plp2, Galnt2, Elapor1, Sectm1a, Atp9a, Mdfi, Snd1, Ap4e1, Camkv, Abcc4, Pstk, Col5a1, Shc1, Prdx2, Rgs3, Rasa3,
Srpk1, Mrpl20, Iqcb1, Epn2, Nr2f1, Gm10941, Dennd4c, Copg1, Bace1, Ccna1, Nol9, Mtss1, Slc5a6, Cd274, Nat10, Marchf6, Plscr2, Spesp1, Lcmt2, Cnga4, Nckap1l, Lrrc40, Egln2, Rnasek, Asic1,
Il1b, Smarcal1, Chic2, Bltp1, Lratd2, Myct1, Apbb3, Irag2, Cnot8, Otub1, Ampd3, Lrrk1, Gipc1, Gamt, C1s1, Epb42, Clmn, Kdm3a, Scn5a, Smpd5, Gm5464, Washc1, Plekha7, Akt3, Vps36,
Cbr4, Styxl1, Mrpl22, A130051J06Rik, Galk2, Golph3l, Lats1, Homer1, Spaca1, Add2, Lrfn4, Aldh8a1, Cyb5d2, Mfsd1, Crebzf, Thop1, Adss1, Mllt3, Cpsf1, Entpd6, Ndufs6, Tmem86b, Fastkd1, Ahnak, Zfp516,
Emid1, Psmd5, Tufm, Plekha6, Odc1, Stoml2, Josd1, Cd84, Abcc1, Frmd4a, Gtf3c2, Slc16a3, Parp3, Exoc6, Zfp110, H4c1, Midn, Mfge8, Rnf5, Bag3, Mdh1b, Rnf225, Brca2, Nup210, Gsta5,
Samsn1, Zbtb48, Apc, Rbp2, Lyrm2, Nop53, Prdm9, E2f3, Adap1, Aldh7a1, Necab3, Yipf5, Cdc25c, Dcp1b, Mfsd6, Foxm1, Hes6, Asic4, Tmem205, Adamtsl4, Cnp, Ankrd17, Icam2, Trip13, Xndc1,
Lce1l, Swsap1, Ece2, Treml4, Kctd2, Tnfrsf23, Cmc4, Mrpl14, Cyb5r4, Ap1g1, Sox4, Mast1, Metrnl, Gpr137c, Rmc1, Fgd6, Traj30, Slco4a1, Slc26a10, Krt13, Nop9, Ptpn18, Mindy4, Fibcd1, Zfp317,
Acy3, Nup153, Sema5b, Lrrc4b, Pdp1, Igkv10-95, Rsrc1, Uevld, Pip4p1, Jak1, Sh2d6, Wwp1, D3Ertd751e, Prss36, Elavl1, Ermap, Dact3, Irgq, Frem1, Nlk, Trim26, Or8u9, Alas2, Ubr2, Hes1,
Atg7, Kmt5b, Mccc1, Mblac2, Tacc3, Ptdss2, Bfsp2, Gm8113, Mrpl39, Smg6, Tmprss3, Csf1, Prxl2a, Ino80e, 1700001O22Rik, Sdhd, Cyren, Rpl21, Padi2, Nup107, Smad5, Cstdc2, Rapgef1, Aldh1b1, Dtx3,
Slc35b3, Snx8, Bcas1, Spty2d1, Tmem132a, Trps1, Fam222a, Tatdn3, Brd7, Plekha4, Rmi2, Olfm4, Tyw2, Rest, Hk1, B4galt1, Dynll1, Shcbp1, Mtnd6, Ikzf2, Macrod2, Slc25a51, Pkn3, Pstpip2, Ankrd44,
Gpr55, Rnf167, Mrps27, Samd13, Il10ra, Clgn, Zscan12, Znhit3, Med26, Gipr, Mims2, Ctif, Zfp692, Entpd7, Pld3, Setd3, Pink1, Lrig2, Stau1, Mob3c, Ciao2b, Ptcd1, Chmp5, Chil5, Zfyve19,
Spata20, Or10d1b, Virma, Dazl, Ifnar1, Chrna6, Alg2, Elf5, Idnk, Top3b, Rad52, Glg1, Fam234a, Lmo2, AU040320, Ndufa7, Pkig, Dusp6, Fv1, Kel, Srsf11, Pds5b, Birc5, Gpm6b, Ankrd46,
Rab11fip1, Spin4, 2610318N02Rik, Pnp, Rbm14, Mob2, Zyx, Fpgt, Fhad1, Sorbs1, Rdh16f1, Adcy9, Hipk1, Fam241a, Katnbl1, Clec4d, Trp53rka, Dnajb1, Cfap251, Esr2, Mfn1, Atg4b, Icam1, Ighv1-67, Gdpd5,
Atp13a4, Cherp, Ermardl2, Pde10a, Dnajc10, Srarp, Fam78a, Map2k6, Atp11c, Ccnq, Gng11, Mcoln1, Dlx1, Nkx6-3, Hsd11b1, Dnah2, Tmem220, Nxt2, Adamts10, Cx3cl1, Mbd4, Lclat1, Tespa1, Atg13, Gm5600,
Clip3, Zfp605, Dnmt3b, Ttll12, Zfp710, Amz2, Gypa, Stoml1, Frat1, Inafm2, Mta1, Gm20431, Phb1, Sh2d7, F2rl3, Arih1, Nacad, Wapl, Elovl1, Cfap126, Umad1, Fxyd5, Tmem200a, Krt4, Cnst,
Fgfbp3, Cmc2, Brd1, Tnni3, Garin4, Zmpste24, Paxbp1, Capn1, Prkn, Tob2, Trim59, Arl8b, Serac1, S1pr2, 1700013D24Rik, Med4, Pik3r1, Fmnl1, Stk24, Usp40, Arnt, Marchf10, Ism1, Galc, Inpp5a,
Atp5mc3, Vps51, Iqck, Dpagt1, Svbp, Siglech, Lpar5, Tfap4, H2ac20, Bora, Arfip1, Hap1, Hpcal4, Numbl, Extl1, Cep290, Rhobtb1, Knstrn, Dnase1l3, Nr1h2, Tubgcp6, Mboat1, Fam227b, Zfp512b, Raf1,
Fam110c, Garin1b, Marf1, Siglecl2, Slc8a1, Eif3a, Anln, Elp3, Rangap1, Fbxl9, Ighv8-8, Sdccag8, Ckap2, Hinfp, Eif3c, Kctd20, Limk1, Dhrs1, Eif1ad14, Ang, Tomm40l, Prpf18, Sf3b5, Tyk2, Cbarp,
Ift122, Zdhhc6, Arhgap4, Or9s15, 4921513I03Rik, Ylpm1, Lss, Taf8, Tcirg1, Ttf1, Abhd17a, Gk, Dhtkd1, Ndufa1, Cdh24, Ckap2l, Rab11fip3, Ttc4, Cracr2a, Cycs, Dad1, Trappc2l, Samtor, Rexo2, Foxh1,
Csn1s1, Vma22, Calcoco1, Ralb, Gnpat, Arl3, Lipt1, Emx2, H2ac21, Ckap4, Plxnd1, Alg5, Atp7b, Wwp2, Zbtb42, Bmper, Exo5, Marchf5, Ralgapb, Niban3, Kcnn3, Atp8b1, Stim1, Ctns, Trim12c,
Lmntd2, Dio2, Ppp1r1c, Capza1, Unc13b, Ice1, Slc24a1, Rhbdd3, Zglp1, Rab6b, Ccne1, Or10x1, Rpl8, Dcaf10, Prpf6, Ank1, Fanca, Folr1, Dph5, Dmpk, Agr2, Fabp3, Socs4, Prss28, Pomt2,
Prpf19, Atp11b, Wnt1, Pcmtd2, Cage1, Mapk7, Pigc, Trappc10, Ormdl1, Tmem263, Elmod2, Calcr, Tial1, Il7, Ptprs, Ier2, Asb10, Lypla2, Sptbn4, Errfi1, Hbegf, Mettl22, Ighv8-5, Aar2, Gna12,
Pttg1, Exosc4, Nuak2, Sugp2, Susd6, Rasgrp2, Txnrd2, Edc4, Nubp1, Eif2ak1, Rhpn2, Zfp938, Atg2a, Oxld1, Zfp36l1, Nr1d2, Psmc6, Rp9, Def8, Soat1, Cpeb2, Vip, Tarbp2, Capns2, Eri1,
Cpz, Kif13a, Zfand2a, Spaca7b, Bub3, Nanos2, Ogt, Herpud1, Mtpap, C2cd3, Cmss1, Zfp961, Per1, Gm10797, Acss2, Nrap, Id3, Zbtb17, Zfp213, Bdp1, Atp8a1, Gm11027, Slc66a2, Ccdc126, Cdc37,
Ppp1r1b, Rassf4, St7l, Pde9a, Pnn, Ubqln2, Cep85, Fgf2, Cyb5b, Csnk2b, Uckl1, Etfb, Cpeb3, Galnt12, Ggt7, Cdc42bpg, Csf2rb, Fnip1, Gsdmd, Atp6v1g3, Prepl, Srxn1, Rfc1, Sh2b3, Scyl1,
Nhlrc4, Cep131, Fam193a, Cep55, Tcp11l2, Eif3g, Cntn3, Trib3, Lgals7, Mndal, Prcp, Chd4, Taf1d, H2-T24, Phgdh, Ifnar2, Cdc6, Cga, Hdac10, Klhl6, Gask1b, Tango2, Arsb, Fgfr2, Med12,
Ano1, Mrpl18, Med1, Cdk18, Glrp1, Pspc1, Atp6v1f, Pros1, Phyhd1, Anapc1, Tmem63a, Xkr9, Spag8, Mrpl53, Axin1, Atr, Duxf3, Nucb1, Aldh3b1, Foxo4, Fam234b, Cdkn1b, Arhgap25, Garem1, Scand1,
Amn1, Kif11, Ncoa4, Cblc, Prg3, Rab21, Rbm6, Kifc3, Lrrc3b, Neurl3, Ptgs1, Pik3cg, Podxl, Parl, Lima1, Smg7, Cish, Sod1, Socs7, Cdh1, Pcnp, Luc7l3, Cimap2, Crnkl1, Gstcd,
Fancd2, Grcc10, Pilrb1, Riok2, Rpa3, Mzt1, Cd200r4, Cpsf4, Znfx1, Muc4, Prkcq, Tfam, Clu, H2-T22, Ccz1, Serpina3i, Ro60, Thoc6, Ubxn1, Tex14, Zcwpw1, Pja2, Smim14, Mmp14, Lrrc2,
Vrk2, Rps21, Mrps14, Ppp1r18, Slc5a2, Lamtor2, Piga, Gm17324, Gm10644, Coq8b, Kif23, Mpzl1, Bckdha, Trio, Pgrmc2, Commd1, Pigv, Cmip, Ube3c, Aurka, Maf1, Dhrs7, Nrg4, Atrip, Sap25,
Vamp2, H2ap, Mok, Nphp3, Asb6, Eaf1, Pde6h, Igkc, Rbbp5, Fam219b, Gata1, Rpain, Lpcat1, Pttg1ip, Slc6a20a, Or7h8, Tbl1xr1, Itga5, Ccdc191, Inha, Surf2, Ptpn6, Cdan1, Zfr, Pmaip1,
Coq9, Paip2, Sil1, Shox2, Hspa4, Zfp689, Or4c10b, Selenoi, Zfp84, Tut7, Fam3c, Taf9, Or9s27, Arrb2, Fuom, Nhlh2, 1500011B03Rik, Ltc4s, Med29, Lin52, Ccnl2, Tead2, Fkbp6, Far2, Slc12a4,
Slu7, St3gal3, Map3k8, Il12rb1, Crisp1, Gata6, Yju2, Pdcd7, Ankrd50, Zbtb20, Naif1, Cdkl1, Adipor1, Dock11, Patz1, Golph3, Rfx2, Slc2a8, 2610021A01Rik, Dcaf8, Msh4, Pradc1, Esyt3, Hrh4, Cpt1a,
Gatc, Slc11a2, Gstt3, Nfkb2, Selenom, Ptbp1, Ccdc63, Commd1b, Lmbr1, Pigm, Yipf6, Dmtn, Asph, Slmap, Onecut3, Itpr3, Glis1, Psip1, Uros, Creld1, Sco1, Zcchc4, Rab30, Sebox, Cda,
Ubr5, Pdlim2, Cmah, Tipin, Aspdh, Zbtb16, Rrm1, Gm10717, Snx11, Aifm2, Fcgr1, Nr6a1, Etv2, Crkl, Arhgap27, Snx30, Ccdc43, Tmem43, Dhdh, Cenpb, Nherf1, Noxa1, Smg9, Eipr1, Il1rap,
Zfp275, Myl9, Synpo2, Ttll13, Chek1, Cilk1, Me1, Spaca6, Hdhd3, Ndufs1, Fhip1a, Pxylp1, Trpm7, Cfap97d1, Lce6a, Adcy10, Rhoh, Cog2, Ptbp3, Trpt1, Farsb, Ppp4r3b, Pak3, Rara, Arhgap44,
Hspa14, Ddias, Slc25a25, Psat1, Gata2, Timm10, Mcmbp, Ilf3, Ppid, Gm10715, Kifbp, Efcab8, Aebp2, Fignl1, Plaat3, Gal, Rreb1, Asgr1, Hirip3, Ifna13, Nsun4, Nedd9, Gm49342, Ap2m1, Twf1,
Synb, Fam3a, Mad1l1, Plekhm3, Zfp946, Entpd8, Tctn1, Anxa2r2, Tfdp1, H2ac13, Ypel1, Zfp358, Zup1, Ddx28, Lrp5, Prr14l, 4933406P04Rik, Rnf24, Lix1, Igfn1, Wasf1, Scrn3, Arl6ip4, Mkks, Sec24c,
Gnaz, Casp7, Kmo, Ldb1, Tesmin, Zfp747, Bco1, Rtraf, Nwd1, Kbtbd8, Zfp595, Bcl7b, Rab11a, Gramd1c, Add3, Nt5c3b, Srrm2, Tmem87b, Il22ra1, Nup133, Rbm48, Tnfaip3, Dab2, Hpcal1, Arid2,
Kif2c, Ostc, Gnaq, Nsmce4a, Guf1, Rad9b, Calm3, Glt6d2, Agpat1, Pam, Svil, Ccdc30, Sulf1, Uba1, Pdss1, Spg11, Plekhj1, Commd3, Calm1, Tars2, Rbm41, Prelid1, Dscaml1, Mrpl36, Slc35b1,
Elof1, Chid1, Naa35, Cyb5r3, Cdc14b, Tpr, Pdp2, Ran, Nipsnap2, Mgat4b, Trim44, Ago1, Cbx2, Setd7, Cryba4, Esyt2, Psmg3, Stox1, Asah1, Zeb2, Nle1, Vmn1r238, Thrap3, Slc4a2, Ndst1,
Celf3, Zfp652, Padi1, Krr1, Txndc5, Rpl14, Cdk17, Abce1, Shkbp1, Tacc2, Ecsit, Large1, Kctd10, Zbtb8b, Clns1a, Disp2, Eapp, Aard, Ncbp2, Dhodh, Zfr2, Vpreb1a, Epb41l1, Mnt, Haus2,
Cfap61, Ica1, Zfp940, Ptpn13, Tmod1, Cars1, Ranbp6, Hc, Cers2, Dock7, Ptpn9, Spata4, Klhl8, Otop2, Wbp4, Depdc1b, Spc24, Fhdc1, Mcat, Mdh2, Atp11a, Rpl18, Micall2, Tbc1d2b, Ccdc117,
Nbea, Kctd12, Kdg4, Prr5l, Lgals9, Gtpbp2, Usp2, Dpp6, Pipox, Milr1, Pilra, Pip5k1c, Clasrp, Atl3, Lrch3, Ccdc18, Tpi1, Vmn2r121, Slc71a2, Siah1b, Tmem253, Sap30, Arhgap10, Txnip, Vcf2,
Slc15a4, Vapb, Smarcd3, Ccdc57, Ap3d1, Mapk6, Mat2b, Vps25, Ptrhd1, Pla2g6, Mcm3ap, Ffar2, Otud5, Zfp101, Ldlrad1, Ehd1, Nsg1, Zbtb7a, Zfp950, Appl1, Zfp354c, Pfkm, Xpo6, Fam187b, Terf2,
Lrrc8b, Cfap298, Dpf1, Rgs6, Rasgrp4, Tm9sf2, Ninj2, Prrt3, Rhno1, Myl6b, Bdh1, Ift38, Liat1, Chkb, Pacrg, Tram2, Dennd4a, Cd82, Sufu, Rasl12, Rsrp1, A730061H03Rik, Fbxo21, Pip5k1a, Got1,
Ube2s, Cenpf, Pbrm1, Gata3, Clk4, Pde4b, Skap2, Rfx1, Map4k1, Npc1, Kifc2, Tcp11l1, Ermard, Defb40, Calcrl, Galnt6, Dmac1, Nub1, Gss, Lat, Cfap77, Lpar6, Snapc3, Ecm1, Kpnb1,
Six5, Msi2, Nudt16l1, Zer1, Camkk2, Fbxo48, Rspry1, Commd5, Agfg1, Rbm20, Tbc1d16, Tnk2, Fn3k, Ybx3, Rmnd5a, Selenow, Gm14862, Ppp6r1, Espn, Gm49486, Fdps, Stab1, Aip, Hmgxb3, Zfp866,
Dsc2, Rab11b, Dtwd1, Pelo, Pfkfb3, Eif3k, Dusp18, Ccdc88c, Cd79b, Daam1, Stimate, Cyb5r1, Thoc2, Arf3, Cep57, Nepn, Lrig1, Ppp1r12a, Mrpl13, Atp23, Sfxn5, Stk32b, Pum1, Ninj1, Slc16a1,
Or10ad1c, Nek2, Ranbp2, Eif6, Acte1, Ppargc1b, Ext1, Tph2, Rpp30, Nrg3, Abcb4, Klhl17, Klhl23, Erlec1, Kif26a, Ncapg, Cma1, Ssbp1, Cyhr1, Map3k1, Taldo1, Marchf2, Eftud2, Trpv1, 4930519P11Rik,
Defb42, Cnmd, Kctd5, Ly6g6d, Zfp687, Kcnj12, Evi2a, Lsm8, Slc35h1, A730018C14Rik, Depdc7, Sart1, Trim28, Pwwp2a, Gsta3, Mex3b, Arl14ep, Tubb6, Anapc11, Foxb2, Rab13, Kcne3, Wipf2, Ncf2, Kdm2b,
Slfn5, Zbtb38, Gfra4, Dync2i1, Plpp5, Frmpd1, Dnajb11, Bcl2l2, Gk5, Npl, Amfr, Nmu, Esd, Ccdc186, Slfn14, Golim4, Sp4, Zfp644, Mtg1, Ptpn3, Pgap4, Fermt1, Oplah, Prdm10, Zfas1,
Dusp1, Tmpo, Inpp5f, Sptan1, Rnf19a, Brix1, Or6p1, Taf6l, Ccnc, Gm2174, Kiaa1522, Rbfa, Obsl1, R3hcc1l, Ehbp1, Crbn, Rnf6, Mef2c, Fgr, Ahdc1, Nif3l1, Tnfrsf9, Commd4, Gpr132, Heatr4,
Atosb, Bcl2, Pus10, Prodh, Mybpc3, Morf4l1, Atp2b1, Lcor, Rpl9, Ccdc61, Bag1, Lrp6, Pcp4, Zfp12, Ttc21a, Rbm26, Bbx, Tmem278, Zfp871, Socs1, Tmed2, Fam3b, Trappc8, Pbld1, Angel1,
Sbk3, Pdcd4, Tmc2, Cabp1, Sephs2, Spata45, Tapbp, Ogfrl1, Setd2, Dpm2, Sh3tc1, Ubb, Tnfsf9, Vdac1, Polr2e, Ybx1, Hscb, Steap2, Ncbp2as2, St6galnac5, Vav3, Or7c19, Fam124b, Zfp558, Wwc2,
Ntn3, Ceacam18, Stxbp1, Cln6, Dcaf11, Eif1ad10, Rps27a, Pde6a, Faap24, E130208F15Rik, Cimip3, Ksr2, Nol4l, Dcaf12, Rbm24, Zfp697, Slc12a6, Slco3a1, Psmd4, Rbbp4, Tmem160, Rabggta, Pon3, Gm17545, H2bc12,
Hacl2, Ccl24, Nrip1, Slco2b1, Mynn, Slc30a3, E2f4, S100a3, Rbm27, Liph, Abhd16a, Nxpe2, Nanp, Adamts3, Efhb, Oasl1, Ppa2, Herc3, Dipk1b, Adam22, Zc3h6, Tubgcp3, Krt72, Cd3d, Prkcz,
Kdm1a, Tmem184a, Rad23a, Skic2, Mettl13, Fbxo36, Rsrc2, Acp2, Rsbn1, Vwc2, Armh3, Usp48, Slc43a2, Ccm2, Nrros, Eno3, Adgrb3, Sec13, Rps9, Acbd4, Sptb, Rnasel, Dux, Zfp784, Phip
